GO term: vesicle membrane
Species: Drosophila melanogaster
Database: Gene Ontology annotations
Description: The lipid bilayer surrounding any membrane-bounded vesicle in the cell.
Identifier: GO:0012506
Parent terms: is a organelle membrane; part of vesicle
Child terms with annotated genes: cytoplasmic vesicle membrane (232)
Aspect: cellular component
Evidence codes: IBA biological aspect of ancestor; IDA direct assay; ISS sequence or structural similarity

Genes annotated directly (4):
- dia (diaphanous): located in, IDA PMID:23424199
- fab1 (fab1 kinase): located in, ISS
- Synj (Synaptojanin): located in, IDA PMID:14622578
- Cip4 (Cdc42-interacting protein 4): located in, IDA PMID:23424199

Genes annotated directly: is active in, IBA (4):
- AnxB10 (Annexin B10)
- AnxB11 (Annexin B11)
- AnxB9 (Annexin B9)
- CG33722 (uncharacterized protein)

Further genes annotated to more specific terms (231):
acs, Afti, Alg-2, alphaCOP, AP-1-2beta, AP-1gamma, AP-1mu, AP-1sigma, AP-2alpha, AP-2mu, AP-2sigma, Arf1, Atet, beta'COP, betaCOP, BicD, blow, BORCS5, Bulli, Cad99C, Cadps, capu, car, CCDC53, cd,
CenB1A, CG10435, CG12645, CG13510, CG13511, CG13516, CG13559, CG13784, CG15012, CG15760, CG30196, CG30269, CG30273, CG30423, CG32225, CG32280, CG33096, CG34133, CG4080, CG4250, CG42565, CG42566, CG42638, CG5235, CG5498,
CG5608, CG5946, CG5969, CG6005, CG6051, CG6707, CG8046, CG9132, Chc, Chmp1, CHMP2B, Clc, ClC-c, cm, cold, comm, cpx, Delta, deltaCOP, Dop1R2, dor, dsb, ema, EMC5, epsilonCOP,
FAM21, FIG4, Fuca, fwe, g, gammaCOP, Gga, gol, grnd, gzl, Hdc, hemo, Hmt-1, HPS4, IA-2, ICA69, inaE, Itpr, l(2)gd1, Lamp1, Lamtor1, lovit, lqf, lqfR, Lrrk,
lsn, lt, Lztr1, Mctp, Membrin, MFS9, mon2, Mvb12, Mvl, Nhe3, Npc1a, nSyb, nuf, Ocrl, olf413, or, Osi15, Osi17, Osi19, Osi23, Osi9, p115, Past1, path, pHCl-2,
Pi3K68D, PLCXD, prd1, prt, Pten, Ptr, Rab11, Rab14, Rab19, Rab23, Rab35, Rab39, Rab4, Rab5, Rab7, Rab8, Rab9, Rap2l, rb, rho, RhoBTB, Rme-8, Rph, ru, rush,
S, Sar1, Sara, Scamp, SCAP, Sec13, Sec16, Sec22, Sec23, Sec24AB, Sec24CD, Sec31, Ser, SH3PX1, shrb, sky, Slc45-1, Snap24, snky, Snx1, Snx17, Snx21, Snx3, spin, spir,
SppL, st, Start1, stnB, Strump, SWIP, Swip-1, Syb, Syn, Syngr, Syt1, Sytalpha, Syx1A, Syx6, TBC1D5, Tbh, Trpml, TSG101, tty, uif, unc-13, VAChT, Vamp7, VGAT, VGlut,
Vmat, Vps11, Vps13, Vps13D, Vps16A, Vps16B, Vps2, Vps20, Vps24, Vps25, Vps28, Vps29, Vps36, Vps37B, Vps39, Vps4, Vps53, Vps60, Vsp37A, Vta1, Vti1a, w, wash, Wdr81, wgn,
wls, yin, Ykt6, yl, zetaCOP, ZnT33D
